purine-containing compound transmembrane transport
Sus scrofa, Gene Ontology annotations

The process in which a purine-containing compound is transported across a membrane. A purine-containing compound is any compound that contains purine or a formal derivative thereof.

Identifier: GO:0072530
Synonyms: purine-containing compound membrane transport
Parent terms: is a transmembrane transport; is a nitrogen compound transport
Child terms with annotated genes: purine nucleoside transmembrane transport (4); acetyl-CoA transmembrane transport (1); coenzyme A transmembrane transport (3); NAD transmembrane transport (4); mitochondrial ADP transmembrane transport (5); purine nucleotide import into lysosome (1); 5'-adenylyl sulfate transmembrane transport (1); 3'-phospho-5'-adenylyl sulfate transmembrane transport (1); guanine nucleotide transmembrane transport (6); purine nucleobase transmembrane transport (4); mitochondrial ATP transmembrane transport (7)
Aspect: biological process
Evidence codes: IEA electronic annotation

Genes annotated directly (1):
- SLC17A9 (solute carrier family 17 member 9): involved in, IEA

Further genes annotated to more specific terms (25):
LRRC8A, LRRC8B, LRRC8C, LRRC8E, SHOC2, SLC25A16, SLC25A17, SLC25A23, SLC25A24, SLC25A26, SLC25A31, SLC25A4, SLC25A41, SLC25A42, SLC25A47, SLC25A5, SLC25A51, SLC25A53, SLC25A6, SLC28A1, SLC28A2, SLC28A3, SLC29A2, SLC33A1, SLC35B2
